Organism: Sus scrofa
Source: Gene Ontology annotations
Aspect: biological process
Evidence codes: IEA electronic annotation

Genes annotated directly: involved in, IEA (7):
CALCR, IL6, NR3C1, GHRHR, GOT1, TNF, IL10

Further genes annotated to more specific terms (12):
ANXA1, AQP1, CASP9, F1RTW1, GSK3A, KLF9, LOC102165761, NEUROD1, SLIT2, SLIT3, SSTR5, TFAP4

GO term: response to glucocorticoid
Any process that results in a change in state or activity of a cell or an organism (in terms of movement, secretion, enzyme production, gene expression, etc.) as a result of a glucocorticoid stimulus. Glucocorticoids are hormonal C21 corticosteroids synthesized from cholesterol with the ability to bind with the cortisol receptor and trigger similar effects. Glucocorticoids act primarily on carbohydrate and protein metabolism, and have anti-inflammatory effects.
Identifier: GO:0051384
Synonyms: response to glucocorticoid stimulus
Parent terms: is a response to corticosteroid
Child terms with annotated genes: response to cortisol (3); cellular response to glucocorticoid stimulus (11); response to dexamethasone (4)
